Organism: Homo sapiens
Source: ChEA3 tissue library, adipose
Content: genes co-expressed with the factor in samples of this tissue

Co-expressed genes (300):
ZNF91, ESR2, REST, TBX15, SLC16A7, CDHR3, TET1, IRS1, CCSER2, ZNF429, CCDC7, KLB, NFIA, MSH3, SHPRH, FBXL20, GPR137C, CEP350, BDP1, SLC29A4, ZNF782, BRD10, APLF, EYS, ABCD2,
USF3, USP25, BCL7A, GAB2, RP11-15J10.8, SAR1B, RUNX1T1, ZNF595, MYCBP2, EFCAB6, KATNAL2, ZNF835, DDX3P1, AC090094.1, NHLH1, ZFYVE9, XPNPEP3, ERV3-1, MAP3K13, DMXL1, CLCC1, RP11-454F8.2, MLH3, ALMS1, CPLANE1,
TENM4, SPDYE8, HELZ, C8orf34, USP6NL, ZNF407, NXNL2, NHS, CLOCK, PHF3, ZBTB37, RREB1, MBD5, SMAD2, PCDHB13, AC073333.1, ENTPD5, ZFP3, ALDH3A2, AKAP9, ZNF106, PCBD2, BCAS3, MIA3, SIGLEC8,
CCDC169, CRYBG1, MTPAP, TRIP11, STK3, CYP46A1, INVS, UBR3, KIF21A, TCEANC, PEG3, EHBP1, YES1P1, KCNRG, RP11-9J18.1, TLN2, IGF1, ZFHX4, NOTCH2NLA, EFCAB5, RP11-386I23.1, ZHX1, PCCA, PARD3B, COA1,
LNPEP, LDHAL6CP, DDX18P1, CHD9, TAF8, SOS1, GOLGA4, SCAI, CEACAMP5, ARHGAP20, SBNO1, POTEC, ITPR2, ZNF606, ASH1L, ALDH6A1, CNOT4, KMT2C, FGF13, SYCP1, CDC42BPA, GIGYF2, NBEAL1, TMCC1, CDR1,
TSEN2, C6orf163, HIPK2, RP11-648O15.1, STAU2, ZNF252P, SERBP1P6, RP1-76C18.1, DDX43P1, ESRRG, RP11-536C10.3, CHP1, REDIC1, PCDH9, ATRX, GLRA1, HOOK3, SPDYE16, ZNF780A, AC096949.1, KIAA1958, FBXO15, CCDC91, DOCK7, YBX1P3,
MTND4P32, NPY6RP, ZNF555, USP33, DTX2P1, MCCC1, DRC8, PEAK1, ATF7IP, SYDE2, ZNF714, NBR2, KIF1B, TBC1D4, PCDHGB8P, CEACAM8, AK9, OXNAD1, NOPCHAP1, TAS2R13, NWD1, AFF3, RP11-274B21.1, POFUT3, SCRN3,
EFCAB12, TULP4, HUS1, CCDC90B, ZNF480, ADAM32, SLC60A2, RBP4, LPP, AAK1, GCFC2, EBF1, TTC34, CYP20A1, PCDHGA6, SNTG2, PDE3B, ZEB2, YIPF6, DIAPH2, KDM5A, METTL25, MED9, PPP2R3A, VPS13B,
CDC73, FAT1, DPH6, LHFPL5, AC009237.8, KIAA0586, RP11-289A15.1, KIAA0825, UGT1A1, ACADSB, ZNF493, CTCFL, CLASP1, UBE3D, MTCYBP32, DOCK11, SYAP1, ERVW-1, UTRN, RNGTTP1, ABCA1, RP11-82O19.2, MPHOSPH9, NFX1, RBBP8P1,
TRHDE, PECR, PCM1, EPPIN, ANKRD26, ACSBG1, TAMM41, TTC21B, NFIB, RP11-635N19.2, ZNF471, RP11-680L20.1, IRGQ, INO80C, TOR1AIP2, PCDHGA8, MAK, RP11-393I2.2, ACKR4, KAT6B, SLC24A2, TECRL, CEACAMP1, ZNF562, UBXN2A,
MKRN5P, RP11-162G10.1, SPINK9, CFAP69, CBX5P1, MPV17L, MKLN1, RPL7L1P9, PSG11, ZNF233, CTD-2540L5.9, RP11-139K1.2, RBPMS2, AC007256.5, DDHD1, ACSM2A, ZNRF3, SPG11, USP24, PSMG4, ERCC6L2, BRWD1, RBMS3, SMG1P3, MTRFR,
ALG11, SLC22A25, ZNF585B, XRCC2, CCDC30, IQCF3, TRAPPC3L, RPL12P20, BAZ2B, RP11-216M21.1, ARHGEF33, ZNF236, G0S2, AR, ACTR3C, ADGRL1, BRAP, MYO5A, RELL1, DDX10P1, DMD, MRPL19, REV3L, BMP2KL, AKR1B15

Transcription factor: SIM1 (SIM bHLH transcription factor 1)
